regulation of filamentous growth
Candida albicans SC5314, Gene Ontology annotations

Any process that modulates the frequency, rate or extent of the process in which a multicellular organism or a group of unicellular organisms grow in a threadlike, filamentous shape.

Identifier: GO:0010570
Parent terms: is a regulation of growth
Regulates: regulates filamentous growth
Child terms with annotated genes: negative regulation of filamentous growth (74); positive regulation of filamentous growth (111); regulation of filamentous growth of a population of unicellular organisms (166)
Aspect: biological process
Evidence codes: IGI genetic interaction; IMP mutant phenotype

Genes annotated directly (19):
- CDC53 (cullin): acts upstream of or within, IMP PMID:19270112
- CWH8 (Cwh8p): acts upstream of or within, IMP PMID:40919816
- DCW1 (putative mannan endo-1,6-alpha-mannosidase): acts upstream of or within, IMP PMID:39194851
- DFG5 (putative mannan endo-1,6-alpha-mannosidase): acts upstream of or within, IMP PMID:39194851
- DPB4 (DNA polymerase epsilon noncatalytic subunit): acts upstream of or within, IMP PMID:39207097
- GCN5 (histone acetyltransferase): acts upstream of or within, IMP PMID:40795216
- HAC1 (transcription factor): acts upstream of or within, IMP PMID:36879823
- HFL1 (DNA polymerase epsilon noncatalytic subunit): acts upstream of or within, IMP PMID:39370643; IMP PMID:39207097
- IRE1 (bifunctional endoribonuclease/protein kinase): acts upstream of or within, IMP PMID:36879823
- IRF1: acts upstream of or within, IMP PMID:36004328
- MED3 (Med3p): acts upstream of or within, IMP PMID:38048294
- QCR7 (ubiquinol--cytochrome-c reductase subunit 7): acts upstream of or within, IMP PMID:36923588
- RAD51 (recombinase): acts upstream of or within, IMP PMID:37080389
- RSR1 (Ras family GTPase): acts upstream of or within, IMP PMID:33051364
- TLO1 (Tlo1p): acts upstream of or within, IGI PMID:38048294
- TPK1 (cAMP-dependent protein kinase catalytic subunit TPK1): acts upstream of or within, IMP PMID:36879823
- TPK2 (cAMP-dependent protein kinase catalytic subunit): acts upstream of or within, IMP PMID:36879823
- WSS1: acts upstream of or within, IMP PMID:37080389
- YCK2 (serine/threonine protein kinase): acts upstream of or within, IMP PMID:29107946

Further genes annotated to more specific terms (197):
FLO8, HRR25, ERG1, CYR1, GST2, ROB1, RAP1, MKC1, OFI1, MAC1, SSN6, CPP1, SET3, ZCF39, SNF2, KIN28, STP2, HSP90, CDC42, NRG1, CRK1, HST7, POM1, SSN3, ZCF8,
TUP1, GIN4, ZCF31, CDC28, GCN2, RAD53, ZFU2, INO80, ZCF2, NMA111, GLE1, ENT2, HST3, SSK1, SPT3, BMH1, MSS11, FGR17, CTA4, HAT2, PPR1, HMO1, SFL1, VPS11, CAALFM_C105980WA,
ZCF5, ZCF29, EFG1, DEF1, SKN7, TEA1, SNF1, GAL10, HMS1, HOG1, SRR1, HIR2, MDS3, YPT72, RGT1, SIT4, HOT1, NGS1, ASG1, NUS1, CDC6, NIK1, ESA1, CAALFM_C108390CA, HIR1,
ZCF10, ZCF17, TRX1, ACE2, PKC1, BCY1, MSB2, VMA7, CPH1, HDA1, PGA26, CHS7, HOS2, GRF10, FRK1, ZCF27, ZCF7, TEC1, YAK1, MYO2, DBF4, FGR15, TIP41, CDC7, GPI19,
CLN3, CRZ1, RIM20, GPA2, AFT2, CDC5, RFX2, STB5, FKH2, RFG1, CLA4, LYS14, RAD32, MCM1, PGA1, YBH3, HPC2, CPH2, RBD1, GDA1, RIM101, SLN1, CSH3, ZCF16, SOH1,
WOR2, SWI1, CST20, CAALFM_C208380CA, SPT6, GCN4, PDE2, HAL9, STD1, CEK1, SUV3, ISW2, GEM1, ZCF3, SSU81, RER2, HGC1, CDC24, RTT109, RAS1, SEF1, CAALFM_C601220CA, ASH1, CAALFM_C205640WA, CAALFM_C210700CA,
SCH9, CHK1, DOA1, CLG1, HAT1, WOR1, RAD52, HIR3, CAT8, IPT1, HSL1, UME6, PHO81, TAC1, CZF1, ERG11, CBK1, GPR1, ZCF30, SKO1, RME1, ECM22, RIM8, TYE7, TSA1,
SFL2, CAALFM_C205770WA, STP1, SNF5, BRG1, RGD1, MYO5, SNT1, CAK1, HAP5, AHR1, PES1, BCR1, NDT80, MOB2, CAALFM_C302260CA, CCN1, SRV2, RHA1, PDE1, ZCF14, ZCF13
